Phenotype: abnormal cerebrospinal fluid
Species: Xenopus tropicalis
Database: Xenbase phenotype annotations
Description: Abnormality of cerebrospinal fluid.
Identifier: XPO:0142051
Synonyms: abnormality of cerebrospinal fluid

Genes whose perturbation gives this phenotype (1):
- traf7 (TNF receptor associated factor 7): CRISPR PMID:37043537; morpholino injection PMID:37043537
